Hailey-Hailey disease
Homo sapiens, Enrichr library Rare Diseases GeneRIF Gene Lists

Set type: genes associated with a disease
Resource: https://www.ncbi.nlm.nih.gov/gene/about-generif

Genes (22):
- MTHFR (methylenetetrahydrofolate reductase)
- SHMT1 (serine hydroxymethyltransferase 1)
- MTR (5-methyltetrahydrofolate-homocysteine methyltransferase)
- MTRR (5-methyltetrahydrofolate-homocysteine methyltransferase reductase)
- YY1 (YY1 transcription factor)
- ASTE1 (asteroid structure-specific endonuclease 1)
- GSTT1 (glutathione S-transferase theta 1)
- TP63 (tumor protein p63)
- MIR125B1 (microRNA 125b-1)
- IL6ST (interleukin 6 cytokine family signal transducer)
- ATP2C2 (ATPase secretory pathway Ca2+ transporting 2)
- BRCA1 (BRCA1 DNA repair associated)
- ATP2A2 (ATPase sarcoplasmic/endoplasmic reticulum Ca2+ transporting 2)
- ATP2C1 (ATPase secretory pathway Ca2+ transporting 1)
- SP1 (Sp1 transcription factor)
- ATP2A1 (ATPase sarcoplasmic/endoplasmic reticulum Ca2+ transporting 1)
- IRF6 (interferon regulatory factor 6)
- BRCA2 (BRCA2 DNA repair associated)
- ORAI1 (ORAI calcium release-activated calcium modulator 1)
- SQSTM1 (sequestosome 1)
- NOTCH1 (notch receptor 1)
- GNAS (GNAS complex locus)
